Organism: Gallus gallus
Source: Gene Ontology annotations
Aspect: biological process
Evidence codes: IBA biological aspect of ancestor; IEA electronic annotation; ISS sequence or structural similarity

Genes annotated directly (9):
- MT-ND1: involved in, ISS; IEA
- MT-ND2: involved in, ISS
- MT-ND4: involved in, ISS; IEA
- MT-ND5: involved in, ISS
- MT-ND6: involved in, ISS; IEA
- NDUFAF4 (NADH:ubiquinone oxidoreductase complex assembly factor 4): involved in, IEA; IBA
- NDUFAF8 (NADH:ubiquinone oxidoreductase complex assembly factor 8): involved in, IEA; IBA
- NDUFS4 (NADH:ubiquinone oxidoreductase subunit S4): involved in, IBA
- TMEM126A (transmembrane protein 126A): involved in, IBA

Genes annotated directly: involved in, IBA; IEA (7):
- FOXRED1 (FAD dependent oxidoreductase domain containing 1)
- NDUFAF1 (NADH:ubiquinone oxidoreductase complex assembly factor 1)
- NDUFAF2 (NADH:ubiquinone oxidoreductase complex assembly factor 2)
- NDUFAF5 (NADH:ubiquinone oxidoreductase complex assembly factor 5)
- NDUFAF6 (NADH dehydrogenase (ubiquinone) complex I, assembly factor 6)
- NDUFAF7 (NADH:ubiquinone oxidoreductase complex assembly factor 7)
- NUBPL (nucleotide binding protein like)

Genes annotated directly: involved in, IEA (15):
- NDUFAF3 (NADH:ubiquinone oxidoreductase complex assembly factor 3)
- DMAC2 (distal membrane arm assembly component 2)
- TMEM186 (transmembrane protein 186)
- NDUFS1 (NADH:ubiquinone oxidoreductase core subunit S1)
- NDUFS3 (NADH:ubiquinone oxidoreductase core subunit S3)
- TIMMDC1 (translocase of inner mitochondrial membrane domain containing 1)
- ND5 (NADH dehydrogenase subunit 5)
- TIMM21 (translocase of inner mitochondrial membrane 21)
- BCS1L (BCS1 homolog, ubiquinol-cytochrome c reductase complex chaperone)
- NDUFA6 (NADH:ubiquinone oxidoreductase subunit A6)
- NDUFS8 (NADH:ubiquinone oxidoreductase core subunit S8)
- ND2 (NADH dehydrogenase subunit 2)
- NDUFS7 (NADH:ubiquinone oxidoreductase core subunit S7)
- NDUFS2 (NADH:ubiquinone oxidoreductase core subunit S2)
- ACAD9 (acyl-CoA dehydrogenase family member 9)

GO term: mitochondrial respiratory chain complex I assembly
The aggregation, arrangement and bonding together of a set of components to form mitochondrial respiratory chain complex I.
Identifier: GO:0032981
Synonyms: mitochondrial complex I assembly; mitochondrial NADH dehydrogenase complex (ubiquinone) assembly
Parent terms: is a NADH dehydrogenase complex assembly; is a mitochondrial respiratory chain complex assembly
